Spongiform encephalopathy
Homo sapiens, Enrichr library Rare Diseases GeneRIF Gene Lists

Set type: genes associated with a disease
Resource: https://www.ncbi.nlm.nih.gov/gene/about-generif

Genes (185):
ENG, PTGS2, YWHAH, BAX, IL10RA, LRRK2, TP53, FLNA, SERPINF2, P2RX4, SNX33, XBP1, CD81, PPARGC1A, ATG16L1, ETS1, STMN2, MTF1, AQP4, CD163, TRA, VPS4A, KCNC1, CD63, NLRP3,
NFIL3, PLCG2, PLG, YWHAG, C1QA, NEAT1, CTNNB1, YY1, CHMP2B, HNRNPA2B1, CR2, TNF, PLAT, PADI2, C4BPA, CSF3R, CDK5, MAP2, ATG3, PLK3, NUCB1, DPP6, TARDBP, ENO1, ABCB1,
SYVN1, CD40, MFN1, ADAM10, ATG5, LGALS1, GRN, NEFL, TSG101, KIF13B, MTMR7, TP53INP1, ADAM9, MIR106B, PRND, GPLD1, MOBP, PRMT1, HNRNPA3, GRM8, KCND2, PRKN, CTSD, B2M, RPS23,
SOD1, CPEB1, CRYAB, MAPT, CSTB, ITM2B, NCAM1, MAPK1, FOXO3, CSNK2A1, TREM2, HECTD2, CANX, CASP3, ATXN3, PRNP, C9orf72, CFH, NEFH, YWHAB, CALHM1, HSPD1, RAB5A, PDIA3, CCL21,
PSEN2, TF, ATG7, TMEM59, LOC643387, RHO, STK32B, PLA2G4A, SP1, MEFV, IL17A, RELN, RARB, YWHAE, DAB1, IAPP, SNCA, EP300, DSP, TPPP, CSF1R, HNRNPA1, SERPINC1, CLU, PLCXD3,
AMFR, HAX1, MIR125B1, FUS, PRNT, PFN1, NOS3, GBA1, SOD2, AQP1, APOE, ACHE, NLRP7, APP, TBP, DNAJB1, PARK7, CTNNA3, CTSF, IL6, EWSR1, NMNAT1, HSPA4, CYBB, EIF2AK2,
TTR, HIF1A, HSPA5, PDIA2, NES, EGF, BECN1, LRRC4, MIR146A, HOPX, DNAJB11, GDI1, F2RL1, ERBB4, SOS1, ADAM17, PMEL, SIRT1, HTT, MGRN1, BACE1, ENO2, EGFR, SQSTM1, SORT1,
SPRN, CHI3L1, BCL2, RPSA, PSEN1, ABI3, SLC1A3, POLR2C, RAB11A, YWHAQ
